Organism: Sus scrofa
Source: Gene Ontology annotations
Aspect: biological process
Evidence codes: IEA electronic annotation

Genes annotated directly (1):
- MZT1 (mitotic spindle organizing protein 1): involved in, IEA

GO term: gamma-tubulin complex localization
Any process in which a gamma-tubulin complex is transported to, or maintained in, a specific location.
Identifier: GO:0033566
Synonyms: establishment and maintenance of gamma-tubulin complex localization; gamma-tubulin complex localisation
Parent terms: is a protein-containing complex localization
